Suncus murinus: curated Gene Ontology annotations
Source: UniProt-GOA
Evidence codes: ISS sequence or structural similarity

BMP receptor binding (molecular function, GO:0070700)
- BMP4 (Bone morphogenetic protein 4): enables, ISS

alpha-1,4-glucosidase activity (molecular function, GO:0004558)
- SI (Sucrase-isomaltase, intestinal): enables, ISS

cardiolipin binding (molecular function, GO:1901612)
- UCP1 (Mitochondrial brown fat uncoupling protein 1): enables, ISS

chemoattractant activity (molecular function, GO:0042056)
- BMP4: enables, ISS

insulin-like growth factor receptor binding (molecular function, GO:0005159)
- IGF1 (Insulin-like growth factor 1): enables, ISS

long-chain fatty acid binding (molecular function, GO:0036041)
- UCP1: enables, ISS

oligo-1,6-glucosidase activity (molecular function, GO:0004574)
- SI: enables, ISS

oxidative phosphorylation uncoupler activity (molecular function, GO:0017077)
- UCP1: enables, ISS

purine ribonucleotide binding (molecular function, GO:0032555)
- UCP1: enables, ISS

sucrose alpha-glucosidase activity (molecular function, GO:0004575)
- SI: enables, ISS

thyroxine 5'-deiodinase activity (molecular function, GO:0004800)
- DIO1 (Type I iodothyronine deiodinase): enables, ISS

thyroxine 5-deiodinase activity (molecular function, GO:0033798)
- DIO1: enables, ISS

alphav-beta3 integrin-IGF-1-IGF1R complex (cellular component, GO:0035867)
- IGF1: part of, ISS

basolateral plasma membrane (cellular component, GO:0016323)
- DIO1: located in, ISS

brush border membrane (cellular component, GO:0031526)
- SI: located in, ISS

endoplasmic reticulum membrane (cellular component, GO:0005789)
- DIO1: located in, ISS

exocytic vesicle (cellular component, GO:0070382)
- IGF1: located in, ISS

extracellular region (cellular component, GO:0005576)
- IGF1: located in, ISS
- GNRH2 (Progonadoliberin-2): located in, ISS

mitochondrial inner membrane (cellular component, GO:0005743)
- UCP1: located in, ISS

plasma membrane (cellular component, GO:0005886)
- DIO1: located in, ISS

BMP signaling pathway (biological process, GO:0030509)
- BMP4: involved in, ISS

adaptive thermogenesis (biological process, GO:1990845)
- UCP1: involved in, ISS

blood vessel endothelial cell proliferation involved in sprouting angiogenesis (biological process, GO:0002043)
- BMP4: involved in, ISS

branching involved in ureteric bud morphogenesis (biological process, GO:0001658)
- BMP4: involved in, ISS

cellular response to fatty acid (biological process, GO:0071398)
- UCP1: involved in, ISS

cellular response to hormone stimulus (biological process, GO:0032870)
- UCP1: involved in, ISS

cellular response to reactive oxygen species (biological process, GO:0034614)
- UCP1: involved in, ISS

chondrocyte differentiation (biological process, GO:0002062)
- BMP4: involved in, ISS

deltoid tuberosity development (biological process, GO:0035993)
- BMP4: involved in, ISS

endochondral ossification (biological process, GO:0001958)
- BMP4: involved in, ISS

glomerular capillary formation (biological process, GO:0072104)
- BMP4: involved in, ISS

heart induction (biological process, GO:0003129)
- BMP4: involved in, ISS

hematopoietic progenitor cell differentiation (biological process, GO:0002244)
- BMP4: involved in, ISS

insulin-like growth factor receptor signaling pathway (biological process, GO:0048009)
- IGF1: involved in, ISS

intermediate mesodermal cell differentiation (biological process, GO:0048392)
- BMP4: involved in, ISS

kidney development (biological process, GO:0001822)
- BMP4: involved in, ISS

lung vasculature development (biological process, GO:0060426)
- BMP4: involved in, ISS

lymphoid progenitor cell differentiation (biological process, GO:0002320)
- BMP4: involved in, ISS

mesonephros development (biological process, GO:0001823)
- BMP4: involved in, ISS

mitochondrial transmembrane transport (biological process, GO:1990542)
- UCP1: involved in, ISS

negative regulation of apoptotic process (biological process, GO:0043066)
- IGF1: involved in, ISS

negative regulation of branching involved in ureteric bud morphogenesis (biological process, GO:0090191)
- BMP4: involved in, ISS

negative regulation of cell cycle (biological process, GO:0045786)
- BMP4: involved in, ISS

negative regulation of cell population proliferation (biological process, GO:0008285)
- BMP4: involved in, ISS

negative regulation of glomerular mesangial cell proliferation (biological process, GO:0072125)
- BMP4: involved in, ISS

negative regulation of glomerulus development (biological process, GO:0090194)
- BMP4: involved in, ISS

negative regulation of immature T cell proliferation in thymus (biological process, GO:0033088)
- BMP4: involved in, ISS

negative regulation of mesenchymal cell proliferation involved in ureter development (biological process, GO:0072200)
- BMP4: involved in, ISS

negative regulation of metanephric S-shaped body morphogenesis (biological process, GO:2000005)
- BMP4: involved in, ISS

negative regulation of metanephric comma-shaped body morphogenesis (biological process, GO:2000007)
- BMP4: involved in, ISS

negative regulation of mitotic nuclear division (biological process, GO:0045839)
- BMP4: involved in, ISS

negative regulation of release of cytochrome c from mitochondria (biological process, GO:0090201)
- IGF1: involved in, ISS

negative regulation of smooth muscle cell apoptotic process (biological process, GO:0034392)
- IGF1: involved in, ISS

negative regulation of thymocyte apoptotic process (biological process, GO:0070244)
- BMP4: involved in, ISS

nephric duct formation (biological process, GO:0072179)
- BMP4: involved in, ISS

odontogenesis (biological process, GO:0042476)
- BMP4: involved in, ISS

osteoblast differentiation (biological process, GO:0001649)
- BMP4: involved in, ISS

positive regulation of BMP signaling pathway (biological process, GO:0030513)
- BMP4: involved in, ISS

positive regulation of D-glucose import across plasma membrane (biological process, GO:0046326)
- IGF1: involved in, ISS

positive regulation of DNA-templated transcription (biological process, GO:0045893)
- BMP4: involved in, ISS

positive regulation of MAPK cascade (biological process, GO:0043410)
- IGF1: involved in, ISS

positive regulation of SMAD protein signal transduction (biological process, GO:0060391)
- BMP4: involved in, ISS

positive regulation of bone mineralization (biological process, GO:0030501)
- BMP4: involved in, ISS

positive regulation of branching involved in lung morphogenesis (biological process, GO:0061047)
- BMP4: involved in, ISS

positive regulation of cardiac muscle fiber development (biological process, GO:0055020)
- BMP4: involved in, ISS

positive regulation of cell population proliferation (biological process, GO:0008284)
- BMP4: involved in, ISS
- IGF1: involved in, ISS

positive regulation of collagen biosynthetic process (biological process, GO:0032967)
- BMP4: involved in, ISS

positive regulation of epidermal cell differentiation (biological process, GO:0045606)
- BMP4: involved in, ISS

positive regulation of epithelial cell proliferation (biological process, GO:0050679)
- BMP4: involved in, ISS

positive regulation of glycogen biosynthetic process (biological process, GO:0045725)
- IGF1: involved in, ISS

positive regulation of odontoblast differentiation (biological process, GO:1901331)
- BMP4: involved in, ISS

positive regulation of osteoblast differentiation (biological process, GO:0045669)
- BMP4: involved in, ISS

positive regulation of protein localization to nucleus (biological process, GO:1900182)
- BMP4: acts upstream of positive effect, ISS

proton transmembrane transport (biological process, GO:1902600)
- UCP1: involved in, ISS

regulation of cell fate commitment (biological process, GO:0010453)
- BMP4: involved in, ISS

regulation of reactive oxygen species biosynthetic process (biological process, GO:1903426)
- UCP1: involved in, ISS

response to nutrient levels (biological process, GO:0031667)
- UCP1: involved in, ISS

response to temperature stimulus (biological process, GO:0009266)
- UCP1: involved in, ISS

secondary heart field specification (biological process, GO:0003139)
- BMP4: involved in, ISS

smooth muscle tissue development (biological process, GO:0048745)
- BMP4: involved in, ISS

tendon cell differentiation (biological process, GO:0035990)
- BMP4: involved in, ISS

thyroid hormone catabolic process (biological process, GO:0042404)
- DIO1: involved in, ISS

type B pancreatic cell development (biological process, GO:0003323)
- BMP4: involved in, ISS
